# Detoxification of Reactive Oxygen Species

Organism: Homo sapiens
Source: miEAA, miRPathDB Reactome mature

microRNAs (4):
- hsa-miR-17-3p
- hsa-miR-433-5p
- hsa-miR-4638-3p
- hsa-miR-5191
